ZNF32 (zinc finger protein 32)
Homo sapiens, ChEA3 tissue library, endocrine glands

Content: genes co-expressed with the factor in samples of this tissue

Co-expressed genes (300):
MYG1, AC241585.1, NUPR2, C6orf47, ADIRF, TMEM260, C5orf67, ABHD16A, CR392000.1, FAM187A, POLDIP2, SMPDL3B, NUDT14, AKTIP, GAPDHS, BET1L, FAM231D, BBOF1, ZFTA, GFER, RP11-248C1.3, SELENON, TEX13C, AGAP9, ZNF337,
PCBP2, BRD3OS, RP11-756A22.7, SSPN, RPL23AP1, CDK3, SORD2P, ZNF512, MAL2, DEFB131A, IQSEC3, MT1X, MT1DP, NUP210P3, ATG101, AC090958.5, RP4-777O23.3, TTC36, NUDT3, RP11-392E22.5, ASMTL, CBR3, GHRL, RP11-204M4.2, KIAA0040,
TSTD3P, GFOD3P, SLC30A5, LRRC75A, AC078899.4, KIZ, RP11-322E11.6, TMEM128, KCNN3, DIPK1B, RP11-266K4.1, RP11-403P17.5, LIAT1, KLRA1P, GPS2, NEURL4, RP11-903H12.5, TDH, AC018804.6, CFAP99, AC010547.9, ADGRG3, RPS4XP16, REP15, RP11-250H24.2,
PFN1P8, AC007875.2, GS1-259H13.13, TUBA3D, RNF2P1, CALHM6, KRT89P, ALX3, OR2A9P, RP11-403F21.4, XXBAC-BPG32J3.20, HMGB1P35, IFITM4P, C16orf46, AC131097.4, CDIPTOSP, RP11-141C7.2, PARP4P3, IGKJ2, AC092835.2, ZNF22, CATSPERZ, CYP4F25P, PFN1P6, RP11-141C7.5,
RP11-73B2.6, TRPC5OS, BMS1P3, RP11-369J21.13, AC213203.1, PGBD4P3, CMTM2, ATE1OSP, RP11-508N22.9, MEI4, RNASE4, TRBV27, GUCY2C, RP11-382B18.5, RP11-303G3.6, DEFB109D, RP11-23J9.6, CAPN3, ALG1L2, RP11-262H14.11, RP1-172N19.1, TEX21P, HCG27, ENPP7P4, OR6E1P,
IFNG, ZNF518A, IK, RP3-465N24.5, RP11-392E22.9, SCAMP1, RP11-551L14.8, ZNF705A, RPSAP41, AC096579.13, RP11-119D9.4, RP11-495P10.10, ST7, ANKRD62P1, DEFB109A, RP11-702H23.2, PLGLB2, RP5-937E21.8, GS1-114I9.3, RPS21P4, BP-2171C21.2, NT5DC1, TPTE2P1, FAM86C1P, ULK4P1,
ZNF705EP, RNY4P13, PFN1P3, RP11-403I13.4, GRIP2, UGT2B17, RNASE2, CXorf51B, MIPEPP3, RP11-43F13.1, CCDC183, SLC25A24P1, JAG2, LRCOL1, XX-FW81066F1.2, DDN, PIK3R6, TRGV2, DEFB109B, FAM236A, PPP1R2B, RP11-574K11.31, ANTXRL, PPP1R2, MRPL35P3,
LMO7, ADAM7, ANTXRLP1, CALML3, RP11-322N21.2, PRB3, ENPP7P1, HSFY2, KCNJ10, BMS1P21, SAA2-SAA4, TRGV3, PPP1R2P1, RNASE11, NBPF5P, TRIOBP, RP11-249L12.1, CTD-2547E10.6, RP11-27I1.4, CTD-2313N18.7, RP11-84A14.6, MBL1P, CCDC179, C16orf82, RP11-794P6.2,
UCHL3, ENPP7P3, PGA4, LA16C-306E5.2, TSSK1B, CLDN34, RP11-402G3.3, RP11-402G3.5, RP11-419C5.2, RP11-885B4.2, RP11-23J9.7, RP5-905H7.10, MICE, RP11-343C2.7, ERLEC1P1, ANKRD18DP, TP53TG3, H3-4, IL21, CCPG1, SUGT1P3, MS4A15, RP11-96L14.8, FTCDNL1, PRSS51,
GREP1, AC073464.7, ASCL5, EIF2B2, ZFP90, DNAJB13, RP11-206L10.8, SYNM, CTD-2285G11.1, ARL6IP4, C1QTNF9B, ATXN7L3B, CDR1, OR2C3, GJB4, RP11-295P9.13, RP11-55J15.2, RP11-77K12.5, CLEC12B, PDXDC1, LMAN1L, AK1, TUBA3C, R3HDM2, DPYS,
SPINK7, NKAPP1, FAM90A2P, AC009120.3, MRPS31P4, OR10R2, EIF4ENIF1, MED28P7, COCH, CHMP4A, RP6-24A23.6, OFD1P6Y, IGKJ1, AC098826.5, FXYD6-FXYD2, C1QTNF3-AMACR, GJA5, ANG, XXBAC-BPG181B23.6, EOLA1, FAM90A26, RP11-1223D19.1, PTCHD3P1, ZP3RP, ACOT6,
CHMP6, RP11-123K3.4, ATF7, RP11-50E11.2, TEX12, NBPF4, RP11-611O2.3, BMS1P4, ZDHHC4, MYBPH, LILRA3, FGF11, ZCCHC18, RP1-302G2.5, SMURF2P1, AC007272.3, RP1-37E16.12, GOLGA8M, RP11-451G4.2, IFT70A, OR10R3P, RP11-81A22.5, PINK1, RP11-506K19.1, VPS11
